GO term: UV-damage excision repair
Species: Xenopus tropicalis
Database: Gene Ontology annotations
Description: A DNA repair process that is initiated by an endonuclease that introduces a single-strand incision immediately 5' of a UV-induced damage site. UV-damage excision repair acts on both cyclobutane pyrimidine dimers (CPDs) and pyrimidine-pyrimidone 6-4 photoproducts (6-4PPs).
Identifier: GO:0070914
Synonyms: UV-damaged DNA endonuclease-dependent excision repair; UVDE-dependent excision repair; UVER
Parent terms: is a DNA repair; is a cellular response to UV
Child terms with annotated genes: DNA synthesis involved in UV-damage excision repair (1)
Aspect: biological process
Evidence codes: IBA biological aspect of ancestor

Genes annotated directly (2):
- ercc1 (excision repair cross-complementation group 1): involved in, IBA
- xpa (xeroderma pigmentosum, complementation group A): involved in, IBA

Further genes annotated to more specific terms (1):
pold3
